Organism: Mus musculus
Source: Enrichr library ESCAPE
Set type: gene sets from embryonic stem cell studies: binding targets, perturbation responses, interactions and screen hits
Resource: http://www.maayanlab.net/ESCAPE/

Genes (1568):
Sema3d, Upf3a, Gga1, Bcl2l1, Syt7, Lrfn2, 1700037C18Rik, Tex48, Mapkapk5, Anks1, Gclm, Fam110c, Cdh24, Ing5, Exosc8, Sgsm1, Cerk, Stk32b, Abca3, Hs1bp3, BC048562, Dhx57, Ap1m1, Gcc1, Hars1,
Rfc2, Adrm1, Cul5, BC023814, Pcdhb13, Rhbdf2, Marf1, Ttk, Ttc21b, Hmg20b, Kdelr1, Tmem106c, Als2, Nectin2, Abca2, Ptpre, Gfm1, Ndufv1, Lsm4, Sdf4, Mtf1, Mrpl11, Slc35f1, Fto, Tamm41,
Fitm2, Stx3, Ltbp2, Stag1, Asf1a, Depdc1b, Sorcs2, Gmfg, Ndufaf4, Grk5, Slc9a1, Amigo3, Kctd18, Atg101, Cryz, Mc3r, Dnajc11, Rpl36a, Ccna2, Pcdhga3, Ggnbp1, Lsr, Itpk1, Sgf29, Mcph1,
Sack1e, Sgpl1, Ankrd2, Lrrtm3, Fbxo9, Asic2, Smc3, BC060631, Atxn2l, Mef2d, Pidd1, Tafa3, Eif3g, Mdp1, Rnf139, Mars1, Sult5a1, Eif3f, Pcdhga2, Dpep3, Tnfaip8l2, Haspin, Bud13, Cuedc2, Fmnl3,
Nek3, Itga9, Ints14, Rprm, Ago1, Plxna2, Stag2, Prrc2c, Mycn, Necap2, Erap1, Polr2h, Dnajc22, Pknox2, Rps5, Atp5mc2, Radil, Pcdhb4, Mat2a, Catip, Dtx4, Dhx30, Mrpl38, Aldh1a2, Crbn,
Cldn1, Tram1, Prpf4, Alyref2, Ints1, Kcnf1, Ube2q1, Erc2, Cntnap1, Comtd1, Npc1, Chrna7, Btnl10, Atxn3, Ifnb1, Btnl1, Msl3l2, Pcdhb10, Ptprm, Pfn4, Zfp704, Ypel5, Mob3b, Pcdhgb5, Ctsr,
BC011487, Esr2, Elovl2, Abcc10, Stum, Tssk6, Sync, Fam131b, Gstm6, Slc52a3, Sap25, Ccdc59, BC005624, Eml1, Eif5b, Sdc1, Nceh1, Rasl11a, Sox8, Ube2i, Amot, Sys1, Nol11, Lmo1, Gdf5,
Esco1, 1700010I14Rik, Vps35l, Psmc4, Snhg11, Misp, Cox14, Pld2, Insyn2b, Gypa, NAT5, Cox15, Pcdhga8, Eri1, Ppp2cb, Cenps, Pcdhb16, Wrap53, Cmtm5, Tox, Apba1, Adipor1, Lsm11, Upk2, Tafa4,
Sec24b, Vmn2r57, Trappc3, Tnfaip3, Nes, Slc6a8, Arhgef17, Zfp341, Apmap, Nnmt, Pde5a, Kifap3, Zc3h15, Epdr1, Pcdha1, Prpf18, Pdlim7, Pink1, Nr2c1, Rab5if, Itga4, Mest, Sncb, Plcb3, Rnf215,
Ep400, P2ry6, Pced1a, Pdgfra, Hps1, Crls1, Slc25a23, Rps15, Pabpc4, Psmc6, Dhfr, Fhod3, Flrt3, Limd1, Cemip2, Rnf181, Pcdha3, Brd7, Smim1, Tdrd12, Rsf1, Myl6, Lix1, Slc9a4, Pdzd7,
BC028440, Faf2, Psma1, Coa7, Maf1, Vps36, Dph7, AI413582, Tbc1d9b, Plin3, Tmem260, Adar, B3glct, Steap1, Pepf, Bambi, Erlin2, Pafah1b3, Srcin1, Coro2b, Pcbp2, Tmem131l, Csk, Rplp0, Edar,
Pcdhb15, Celf1, Cds2, Pcdhgb6, Cblc, Ttc19, Ythdf2, Nus1, Col27a1, Naprt, Rab13, Pir, Lgr6, Rac3, Rbmxl2, Ablim3, Actr1a, Wdr70, Cnih1, Slc9a5, Smpd4, Rpp30, Coil, Phax, Ccbe1,
Marveld3, Slc16a14, Sumo3, Zfp212, Rhot1, Hoga1, Pcdhb2, Gins4, Alpl, Mtus2, Tert, Grpr, Rbpjl, Tmem170, Nemp2, Ccdc122, Drd1, Ptprr, Tinf2, Rrp9, B3GNT1, Ctsh, Uqcrh, Ykt6, Fbxo34,
Pgghg, Yif1a, Gimap8, Med4, Pcdhga9, H13, Bclaf3, Gas2l1, Ackr3, Pcdhgb1, Pex5, Lacc1, Zfp677, Tor2a, Tmem232, Dennd10, Atp5pb, Clptm1, Ndufv2, S100a6, Rsph6a, Ess2, Pcdha4, Prmt3, Cenpb,
Tsen54, Srp9, Dner, Fbxl9, Patz1, Atp5f1d, E230025N22Rik, Gtsf1l, Rpp14, Sgce, Pip5kl1, Eps8, Mtnr1a, Rab3ip, Fuca1, 2410004B18Rik, Slc36a1, Irak2, Ruvbl2, Hipk4, BC004004, Cgnl1, Prkab1, Dlg3, Spns1,
Hapln2, Grin2b, Snx17, Mllt1, Cited2, Rpp25l, RAB1, Il12b, Srgap1, Sesn3, Nup160, Hook2, Wnt11, Mapk3, Rpl27, Tlr1, Dab2, Gtpbp4, Ap5s1, Cercam, Copg1, Cnppd1, Zfp385a, Arl5c, Usp42,
Ush1g, Itga10, Scarb2, Gorasp2, Cct7, Apobec3, AI851790, Tsfm, Pcdha5, Pts, Ppm1h, Atxn7l1, Ctdsp1, Slc2a4, Utp3, Tpgs1, BC031901, Nectin1, Mipep, Spata3, C1rl, Ap4e1, Cep120, Noxa1, Nop14,
Rars1, Rasd1, Pigc, Homer3, Rps6ka3, Arl2, Snx11, Inka1, Ralgapb, Ctsa, Itpa, Tmem167b, Cstdc2, Cfap68, Ppp1r9b, Lmo2, Jrk, Parm1, Akr1b1, Fntb, Vps37d, Adck5, Chmp1a, Aars2, Drc2,
Acot11, Khk, Matcap2, Acot2, Alg5, Rapgef1, Fgfr2, Mrpl17, Xirp1, Slc5a8, Rex1bd, Rrp1, Zfp41, Pcdhga10, Snx19, AA409316, Cpe, Fpgs, Rev1, Slc25a22, Nabp2, Gosr1, Cdh23, Rpl36, Plaat5,
Sfrp4, BC049807, Mrps12, Ssr4, Tchp, Dnm1, Lama1, Traf6, Npy1r, Thtpa, Zc3h14, Nipsnap2, Fam3c, Bptf, Commd1, Cep164, Swap70, Zng1, Nhlrc1, Pgam5, Peg12, Kctd6, Faim2, Clcn3, Kcnip2,
Atp6v1d, Nfkbil1, Defb21, Adnp, Cacybp, Cxcr4, Plek2, Cbx2, Tmem101, Pcid2, Ets2, Dusp1, Ndufb7, Unc45a, Hs3st2, Asb6, Anp32b, B230217C12Rik, Mrps2, Idh1, BC024997, Adsl, Qpct, Mgst3, Oxct1,
Necab2, Tedc1, Zfp2, Tbc1d4, Rps29, Abcd1, Prss41, Trp53i11, Ogfr, Hoxc10, Rnf207, Pcdhga7, Haus4, Def6, Ngdn, Fbxo7, Tmem134, Kif1b, Rae1, Cep85, C130074G19Rik, Rpl11, Cyb561a3, Rubcnl, Shisa2,
Xtbd1, Psg16, Ppif, Tmem11, Zpr1, Cadm1, Rcor2, Ghr, Limk2, Apex2, Rexo1, Cnnm4, Megf10, Amph, Grk4, Mapk1ip1l, Eif5a, Zfp54, Cbln1, Zbp1, Zfp568, Pear1, Cog2, Wnt1, Psmd6,
Slc1a4, Vps4a, Ncbp3, Dcaf12l1, Rassf5, Atp6v0d1, Aurkaip1, Yeats4, Pcdha6, Mrps18a, Dnajb9, Fam220a, Rab12, Ehd2, Ift46, Trpc4ap, M6pr, Rhof, Slc7a10, Got2, Tgfb1, Timm21, Gpr108, BAT4, Ror2,
Entpd6, Gnas, Zfp93, Stk40, Ahcyl1, Mc1r, Slc48a1, Htatip2, Pcdhga1, Aamdc, Vsir, Ltbp1, Itih1, Lyzl6, Ndufb10, Gcnt1, Bms1, Rtn2, Eif2s3x, Rpl35, Snrpd1, H1f10, Traf5, Mgat5b, Accs,
A730055C05RIK, Nrn1l, Slc30a5, Gemin4, Myo7a, Klhdc9, Bdh2, Map7, Cdk9, Slitrk5, Zcchc4, Fabp12, Ndufab1, Coxfa4l3, B4galnt1, Aadat, Txndc9, Pstk, AF529169, Rpl38, Tor1aip2, Rpl10a, Parl, Chst7, Uchl3,
Rab27a, Samd4b, Pxylp1, Efcab6, Tas1r1, Relt, Lrig2, Polr2j, Pradc1, Tmem201, Grik4, Tshr, Hsd3b7, Atp2c1, Mrpl34, Parp3, Diaph1, Lyrm9, Trp53, Glt6d2, Grk2, Ephb3, Pcdhga11, Tmem65, Socs3,
Ccdc126, Glra2, Ddo, Hes2, Rpl37, Dnajc1, Rps6kc1, Ano6, Yars2, Rps19, Kctd19, Tgfa, Nrarp, Kif20b, Shroom1, Gigyf1, Pml, Rabggta, Pcdhgb2, R3hcc1l, Disp3, Rbm4b, Gfi1b, BC056923, Hsd17b14,
Ramp1, Trappc5, Ago2, Wnt7a, Alms1, Gtf2h2, Trmu, Ark2n, Neurl1a, Wbp2, Ppl, Zfp51, Slc37a2, Mcm5, Cyren, Defb36, Exog, Ahrr, Rpl32, Kansl1, Tmed4, Coq2, Wdr37, Rwdd2b, Ryr2,
Tmem268, G0s2, Ift38, BC048507, Dnpep, Pcp4, Meltf, Tpd52l1, Rin1, Tfdp2, Ypel1, Pcdhga6, Ndufc1, Tmem270, Pgap2, Tomm22, Dact3, Olfm1, Rasgef1c, BC025833, Cpt1a, ORF61, Rpl18a, Wfdc10, Gata6,
B3galnt1, Chrm5, Pigo, Sf3a3, Mrps26, Ppp2r2d, Ppard, Atp5mj, Arl4d, Rab32, Tpcn2, Psmd1, Ankrd42, Zdhhc1, Lyzl4, Gadd45gip1, Zfp68, Fnbp1, Plpp5, Otos, Chd1l, Pou2f2, Ttpal, Get1, Fbxo42,
Arpc3, Eif2s1, Diras2, Amacr, Dpp8, Rbm48, Grhl3, Cdipt, Usp47, Edn1, Cebpa, Myo5b, Gli1, Elapor1, Mrps16, Sat1, Psmg3, Irak1, Ocrl, Med19, Fam98b, Nr1i2, Tmem87b, Fam133b, Igsf11,
Foxd2, STXBP3A, Rnf144a, Abcb8, Wif1, Ccdc177, Rhoq, Lrp8, Man2a2, Denr, Mrps28, Iqgap2, Rgs9, Cox5a, Scai, Rnf150, Ppm1j, Carm1, Scn3a, Endov, Bcl11b, Hbq1b, Taf15, Fcho2, Ptch2,
Prr13, TRFP, Ddias, Tap2, Bola2, Rnd2, Dnmt3a, Serpinb1a, Slc47a2, Rrh, Shcbp1, BC003266, Adamts17, Polr2c, Usp9x, Cfap184, Man2b2, Htr4, Polr3a, Camk1d, Adprs, Nipal3, Mapk9, Miso1, Rcc1,
Eid2, Meaf6, Pdxdc1, Kremen2, Tspan1, Hint2, D030056L22Rik, Mien1, Rufy4, Srrm3, Rprd1b, Atp2a3, Dpy19l4, Klhl11, Hcar1, Sfxn3, Prss32, Nifk, Nae1, Wdfy2, B9d1, Ppdpf, Wdr18, Pcdhb22, Ube3d,
Rhou, BC030867, Det1, Gstm1, Mtmr6, Dkk3, Rps14, Ext2, Rps3a1, Ptpn7, Zfp536, Ppa2, Asf1b, Kctd11, Fam219a, Fam241b, Cyp1b1, Nle1, Kif17, Pcdhgb8, Selenom, Dhx34, Pcnt, Isca1, Htr7,
Nomo1, Calb2, Timm22, Slc2a1, Lhfpl7, Pcdhb17, Hs3st5, Sdad1, App, Ajm1, Pcdha10, Asic5, Col23a1, Btbd10, Slc35b1, Gjc2, Rmc1, Cideb, C030006K11Rik, Aldh16a1, Cwf19l2, Gda, Prep, Mlf2, Sh3bp5,
Alkbh4, H2-DMa, Slc29a3, Scnn1g, Clu, Chd9, Bmp1, St6galnac6, Hnrnpdl, Zbtb39, Ppfia3, Nell2, Rab2b, Olig2, Taf1c, Bpifb4, Prss50, Oma1, BC037393, Cemip, Birc3, Scrn2, Dhrs4, Ttll6, Pcsk7,
Klhl24, Pcdhb3, Asb4, Hibadh, Oc90, Arvcf, Ankrd52, Mafa, Mc5r, Nop10, Tab1, Ephb1, Gdf7, Znrf1, Decr2, AA673488, Slc12a9, Dgcr6, Pcdhga5, Acvr1c, C79267, Tigd2, Adprhl1, Sdhaf2, Aaas,
Abt1, Tirap, Ntrk2, Nkiras2, Pikfyve, Map3k3, BC038613, Snai1, Aox3, Rpgr, Timcc, BC004728, Mxd3, Ttyh1, C79407, Carmil1, Ms4a19, Rad51d, Cd164, Pex10, Pold1, Tmem200a, Syn3, Plekhg4, Itga8,
Uqcrb, Rab8b, Ddx20, Uchl5, Dusp23, Trim26, Tcf3, BC057022, Tmtc2, Rmnd5b, Azi2, Pcdha2, Hmcn1, Rpl26, Ajuba, Ccdc90b, Twsg1, Ddx41, Atp5me, Hscb, Lsmem1, Midn, Oscar, Epb41l4a, Mdn1,
Prcp, BC003331, Tmem181a, Rps17, Asnsd1, Dpysl3, Lgi1, Rimbp2, Romo1, Ehd1, Rps4l, Tpbg, Rbm45, Cxcl2, Emilin2, Mmp15, Gnptab, Lig4, Bspry, Rai1, Myo1d, Smyd3, Slc6a6, Prkag3, Synm,
Btbd6, Ankrd46, Fimp1, Sik2, Zfp639, Madcam1, Alkbh2, Nme1, Arhgap39, Rnf14, Sema3c, Ccdc85a, Serinc3, Zfp319, Mycl, Nckipsd, Gulp1, LTO1, Dapk2, Pacrg, Dhx8, Ptpn20, Ndufs2, Nudt8, Pou2f1,
Tmem62, 1700102P08Rik, Il9r, Ppox, C1qbp, Mrtfb, Pip5k1c, Zbtb41, Ccdc88c, Irf9, Mettl21a, Letmd1, Irak3, Dnai1, Tead2, Aqr, Sh2b1, Capn8, Smtn, Elfn1, Tnfrsf21, St8sia1, Nol9, Ptpru, Zfp638,
Rpl7l1, Csnk2b, Abhd14b, Dbt, Spc24, Psmc3ip, Sycp2, Polr3e, Pcdha12, Snapin, Afap1l2, Cdkl4, Dok7, Cdc73, Rxfp3, Frg1, Spata20, Adamtsl5, Brk1, Pcnx2, Rpl13a, Npdc1, Spmip4, Tctn1, Rraga,
Ro60, Slc7a7, Cnpy1, Dtd1, Tox4, Pcdhb5, Kcnh1, Sf3b2, Trim46, Agfg1, Foxs1, Pdzd9, Scara5, Zfp52, Pik3r5, Ankrd39, Rab29, BB146404, Fmod, Slc25a38, Bcl6b, Slc39a13, Zfp64, Brpf3, AI449175,
Pcdhac1, Pcdhb18, Liat1, Api5, Rnpepl1, Pla2g1b, Chit1, Abcg1, H1f9, Hsh2d, Pcdhga4, Pax5, Crhr1, Ripk1, Edrf1, Mapk14, Pdgfrl, Kdm1a, Rnf216, Tex261, Pde1c, Pipox, C1qa, Mmp17, Atl1,
Stat6, Polr1f, Kmt2b, Med23, Slc25a1, Ndufa6, Mettl2, Ankrd13d, Nkd2, Mrps14, Cfap210, Trerf1, Npff, Apoo, H4c11, Slc25a37, Ciz1, Stoml1, Lrrc15, Mrm2, Lpar3, Tcerg1, Peg10, Kcnj6, Pmpcb,
Slc2a5, Slc33a2, Zfp786, S1pr2, Slc23a1, Idua, Zfp560, Psmd11, Nob1, Dtl, Cabin1, Bend6, Dctpp1, C1ql1, Mrm1, Coro1c, Ankrd6, Aipl1, Dtx3l, Becn1, Fkbp5, Tfap4, Tnfrsf11a, Pcnx1, Hddc3,
Stk4, Myo1a, Uqcc2, Slc37a1, Mrpl28, Ccny, Spef2, Hsd17b6, Alkbh7, Mbd4, Ramac, Ddx46, Echdc1, Uaca, Trim14, Gcsam, Cyb561, Pcdhb21, Trrap, Syngr1, Mapt, Mad2l2, Neu1, Gm5444, Atcay,
Fbl, Mrpl23, Tagln2, Slc14a1, Ccdc124, Ncoa1, Ndufa3, Prss38, Tmem278, Dennd6b, Galr1, Pxn, BC063749, Tgm2, Mertk, Col6a2, Ddt, Nme6, Ddx18, Setd7, Cdk18, Muc1, Sh3glb2, Zdhhc6, Vkorc1,
Ddx47, Lrrc59, Sh3gl1, Kif23, Rffl, Adra2b, Pprc1, Tlcd1, Ca13, Hoxa5, Pfdn4, Pomk, Akr7a5, Lgi4, Slc61a1, Tcam1, Ddx24, Apba2, Angptl4, Poc1a, Irag1, Slc13a5, AA408296, Dhx16, Psmd8,
Necap1, Armc5, Spag7, Palm, Sik1, Zdhhc18, Fxr2, Rnd3, Btc, BC033915, Caskin2, Serpinb6b, Rtca, Elf3, Rint1, Ercc4, Ttc33, Atp7a, Wdr41, Morc1, Ccdc13, Dlgap4, Rhog, Ephb4, Ywhag,
Trim80, Gli2, Scpep1, Spag6, X83328, Snrpe, Snrnp25, Ccin, Faap20, Krt85, Il3ra, Zbtb33, Trex1, Vipr1, 9530068E07Rik, Pcdhgc3, Eif2ak1, Prrg4, Dlc1, Smim8, Rbm17, Zzz3, Ttc5, Ints15, Il20ra,
Garem1, Faap100, Cpne8, Trib2, Flt3l, Adh1, Sell, Glipr2, Pfkl, Noc3l, Rps20, Atp6v1g2, Ccdc83, Elob, Dab1, Cbl, Cul4a, Tent5b, Prkaa1, Napa, Gdpd5, Cilk1, Mrgpre, Lmtk2, Ddb2,
BC026585, Lamtor2, Tmco4, Atxn1l, Dock5, Btbd16, Gm5094, Stam2, Trip10, H2-T24, Nsd1, Snx18, Mrpl20, Ralgps2, Gle1, Casp2, Mrpl39, Phkg1, Apbb2, Pcdhgb7, Spart, Xkr8, Top1mt, Aldh5a1, Adra2a,
Sema5b, Gatb, Tnr, Cdc25a, Vps18, Smarcd1, Fgf15, Zyx, Pfkfb3, Kdm3b, Pcdhb14, Inpp5e, BC089491, Nt5m, Tmem138, Oxt, Inhbe, Slc2a3, Utp6, Fbxo32, Zc3h7a, Rfc4, Ylpm1, Yipf1, BC046404,
Paip2, Ovca2, Hoxc5, Cdc123, Ccnc, Ass1, 4833439L19Rik, Pdrg1, Map2k1, Cnnm3, Htra2, Crisp2, Ctc1, Cnep1r1, Rps6ka1, Bcl7a, Pgcka1, Lamc3, Farp1, Ciao3, Ubqln4, Slc35b2, Mnd1, Hif1an, Med13,
Pcdhgb4, Sfr1, Mapkbp1, Myh11, Tor1aip1, Gaa, D430041B17RIK, Ppp1r14a, Npr1, Pth2r, Spock1, Stim1, Adra1d, Pcdha11, Aldh7a1, Scap, Gab1, Rwdd3, Tcerg1l, Dhrs13, Tlr6, Cryba2, Zfp593, Syce2, Tex19.1,
Limk1, Gna14, Psmd3, Igsf9, Nbn, Slco3a1, Tmem14a, Cpsf1, Cln5, Rpgrip1l, Uck1, Cebpd, Hoxb5, Them6, Mrps33, Dop1b, Thbs1, Jag2, Plekhg5, Mast1, Arl8b, Sufu, Krtcap2, Cpne4, Prnd,
Ppfibp2, Foxa3, Foxo6, BC011209, Lpcat4, Slc35e4, Frs3, Zfp90, Tpd52l2, Suds3, Clcn4, Chp1, Epha1, Rfc3, Plk2, Myo1b, Slc16a11, Adpgk, Slc16a6, Capn1, Rps26, Exosc6, Ermp1, Slc25a45, Ehd3,
Csgalnact1, Ciart, Chmp1b2, Jmjd8, Cntnap3, Rab37, Uqcrc1, Slc26a6, Fmc1, Wdr48, Rnf8, Fosb, Kcnj11, Dgkz, Prss48, Krt83, Dync1li2, Defb29, Pcdha9, Thap11, MRG2, Kif18b, Irx6, Igfbp3, Cfap74,
Ppp1r10, Fchsd2, Clec2d, Rab24, Polm, Vta1, Katnbl1, Snai2, Tctn3, Rpl5, Zfp398, Tmem44, Sh3glb1, Rhoc, Nuf2, D3Ertd751e, Zfp113, Homez

Gene set: CHiP CTCF-18555785
Study: PMID:18555785
